# regulation of microglial cell activation

Organism: Rattus norvegicus
Source: Gene Ontology annotations
Aspect: biological process
Evidence codes: IMP mutant phenotype; ISO sequence orthology; ISS sequence or structural similarity

Any process that modulates the frequency, rate or extent of microglial cell activation.

Genes annotated directly (4):
- Atm (ATM serine/threonine kinase): involved in, IMP PMID:28007901
- Calhm2 (calcium homeostasis modulator family member 2): involved in, ISS; ISO
- Hspa4 (heat shock protein family A (Hsp70) member 4): involved in, IMP PMID:17473852
- Sphk1 (sphingosine kinase 1): involved in, ISS; ISO

Further genes annotated to more specific terms (14):
- Cst7 (cystatin F)
- Ctsc (cathepsin C)
- Cx3cl1 (C-X3-C motif chemokine ligand 1)
- Grn (granulin precursor)
- Kcnn4 (potassium calcium-activated channel subfamily N member 4)
- Ldlr (low density lipoprotein receptor)
- Lrrk2 (leucine-rich repeat kinase 2)
- Mmp8 (matrix metallopeptidase 8)
- Nr1d1 (nuclear receptor subfamily 1, group D, member 1)
- Stap1 (signal transducing adaptor family member 1)
- Syt11 (synaptotagmin 11)
- Tafa3 (TAFA chemokine like family member 3)
- Trem2 (triggering receptor expressed on myeloid cells 2)
- Ttbk1 (tau tubulin kinase 1)

Identifier: GO:1903978
Parent terms: is a regulation of macrophage activation; is a regulation of neuroinflammatory response
Regulates: regulates microglial cell activation
Child terms with annotated genes: negative regulation of microglial cell activation (7); positive regulation of microglial cell activation (8)
